Organism: Rattus norvegicus
Source: Rat Genome Database disease ontology annotations
Evidence codes: ISO sequence orthology

Genes annotated directly (8):
- C3 (complement C3): severity, ISO PMID:6342123
- Cd163 (CD163 molecule): ISO PMID:22851198 | exacerbates, ISO PMID:28355218
- Cfb (complement factor B): severity, ISO PMID:6342123
- Il17a (interleukin 17A): ISO PMID:28875310
- Il27 (interleukin 27): ameliorates, ISO PMID:26030183
- Mbl2 (mannose binding lectin 2): susceptibility, ISO PMID:20650301
- RT1-Ba (RT1 class II, locus Ba): susceptibility, ISO PMID:19698125
- Vdr (vitamin D receptor): ISO from GAD PMID:15118671

Disease: lepromatous leprosy
A leprosy that results in early cutaneous lesions which consist of pale macules that are small, diffuse, and symmetric. This form of leprosy is characterized by hypoesthesia over extensor surfaces of the distal extremities, alopecia affecting lateral aspects of the eyebrows, saddle-nose deformity and oral lepromas.
Identifier: DOID:10887
Synonyms: cutaneous leprosies; Cutaneous Leprosy; lepromatous leprosies; nodular leprosies; nodular leprosy; type L leprosy
Parent terms: is a leprosy
